Organism: Schizosaccharomyces pombe
Source: PomBase single-locus phenotype annotations

Genes whose perturbation gives this phenotype (2):
- kms2 (protein Kms2): kms2+ (wild_type, Knockdown, microscopy) PMID:24963130
- cut11 (spindle pole body docking protein Cut11): cut11-2 (amino_acid_mutation, Not assayed or wild type, microscopy) PMID:9763447

Further genes annotated to more specific terms (1):
cut12

Phenotype: abnormal mitotic spindle pole body insertion into nuclear envelope, with spindle pole body in nucleoplasm
A cellular process phenotype observed in the vegetative growth phase of the life cycle in which the insertion of a spindle pole body (SPB) into the nuclear envelope is abnormal, and the SPB enters the nucleus. An open fenestra remains present in the nuclear envelope.
Identifier: FYPO:0003568
Synonyms: abnormal establishment of mitotic spindle pole body localization to nuclear envelope, with spindle pole body in nucleoplasm; abnormal mitotic SPB insertion into nuclear envelope, with spindle pole body in nucleoplasm; abnormal mitotic spindle pole body insertion into nuclear envelope, with spindle pole body in nucleoplasm, during vegetative growth
Parent terms: is a abnormal mitotic spindle pole body insertion into nuclear envelope
Child terms with annotated genes: abnormal old mitotic spindle pole body insertion into nuclear envelope, with spindle pole body in nucleoplasm (1)
